Gene set: MCM3
Species: Homo sapiens
Database: Enrichr library BioPlex 2017
Set type: proteins that physically interact with the named protein or belong to its complex
Resource: http://bioplex.hms.harvard.edu/

Genes (13):
- MCM2 (minichromosome maintenance complex component 2)
- TSNAX (translin associated factor X)
- MCMBP (minichromosome maintenance complex binding protein)
- MCM6 (minichromosome maintenance complex component 6)
- NAGK (N-acetylglucosamine kinase)
- MCM5 (minichromosome maintenance complex component 5)
- MCM4 (minichromosome maintenance complex component 4)
- TIMELESS (timeless circadian regulator)
- TIPIN (TIMELESS interacting protein)
- YIPF3 (Yip1 domain family member 3)
- MCM7 (minichromosome maintenance complex component 7)
- RABGGTB (Rab geranylgeranyltransferase subunit beta)
- MINDY3 (MINDY lysine 48 deubiquitinase 3)
